Factor: Bhlhe41 (basic helix-loop-helix family, member e41)
Organism: Mus musculus
Source: ChIP-Atlas target genes
Method: ChIP-seq peaks within 1 kb of the transcription start site, averaged over public experiments; at most 1,000 genes are listed

Genes ranked by mean peak score (1000):
Pip4p1, Hmgn2, Dpy19l3, Rpl10a, Bnip3, Spns2, Ddhd2, Camk2d, Cstf1, Aurka, Ip6k1, Acvr1b, Cited2, Atp6v1h, Dyrk1b, Tet3, Ankrd12, Polr3a, Pes1, Ehmt1, Tef, Senp8, Myo9a, Fam168b, Pgap2,
Nup98, Lamp1, Chlsn, Mllt1, Phf7, Bap1, Dcaf4, Cnpy3, Cacybp, Kdm4b, Btaf1, Mrpl54, Pip5k1c, Stmn1, Ciart, Pdpr, Mycbp, Casc3, Dgat2, Eid1, Get4, Gadd45g, Tsn, Zfp292, Yy1,
Pard6b, Cks2, Arl4a, Mapk6, Matr3, Rsad1, Bhlhe41, Jmy, Retreg2, Cnppd1, Top3a, Smcr8, Erlin1, Uqcc2, Slf2, Tmem123, Rps28, Ndufa7, Dnajc13, Mex3d, Golga1, Zdhhc23, Rev1, Morc2a, Srd5a3,
Nptn, Rps11, Zbtb40, Fkbp4, Zranb2, Dynll1, Gmfb, Epn1, Gdpgp1, Cib1, Hat1, Sik3, Pafah1b2, Cry2, Lsm14b, Zfp263, Tbl2, Scaf11, Tbcel, Ccnj, Lonp1, Catsperd, Nucleolin, Gnb1, Vps26a,
Zbtb8os, Rbbp4, Rmi1, Hnrnpk, Lmnb1, Bpi, Ube2q1, Cltc, Ccdc126, Hdgf, Pgm2l1, Rer1, Morn1, Oser1, Hcfc2, Cc2d1b, Mrto4, Emc1, Cdkl1, Srsf6, Mphosph9, Mtrfr, Rab7, Map3k9, Cry1,
Eif4a1, Znhit6, Mical3, Ubb, Nabp1, Canx, Zcwpw1, Mepce, Rhobtb2, Ddx10, Armc2, Zdhhc14, Psme3, Ahcyl2, Usp53, Grpel2, Snapin, Bptf, Bcl2l12, Atp6v1c1, Usp6nl, Hsf2, Gpn3, Fam216a, Nrf1,
Tnrc6c, Eeig2, Calr3, 1700030K09Rik, Piezo1, Ube2i, Mfsd1, Agtpbp1, Treml2, Tomt, Lamtor1, Washc1, Klf11, Adissp, Rsbn1, Nsun6, Arl5b, Mphosph8, Epb41l4b, Atp11b, Nsd3, Nr6a1, B3gnt9, Smg1, Serf2,
Atf7ip, Dusp2, Taf9, Rad17, Ak6, Ccnh, Zpbp, Taf4b, Rara, Impdh1, Sec24a, Leng8, Ppp1r13b, Ece1, Nudt9, Pdcd11, Atp5mk, Zswim3, Acot8, Zmym6, Bcor, Map2k7, Zbtb5, Ube2s, Timcc,
Pias4, Pik3r3, Nudt19, Lmbr1l, Aspscr1, Hnrnpa0, Washc4, Atp2b1, Ifrd2, Coq8a, Gtf2ird2, Elk4, Lss, Rab43, Pcm1, Rbbp6, Atp6v0d1, Acyp1, Pmm1, Yif1b, Smad1, Ran, Ddx39a, Cul5, Erlin2,
Nfx1, Stk10, Ywhag, Snn, Rasip1, Actb, Trappc8, Trim8, Vdac2, Hif1a, Calm3, Pias2, Hacl2, Znhit1, Plod3, Adck5, Pkn2, Prmt2ip, Sar1a, Rcc1, Rpl14, Nadk, Entpd5, Bbof1, 2310022B05Rik,
Capn10, Atp6v0b, Usp24, Rnf115, Polr3c, Sec11a, Shld2, Glud1, Crebrf, Itpkb, Ap1b1, Uqcc3, Afg2a, Nudt6, Pkn1, Slc25a36, Larp1, Brf1, Myo1c, Grap, Shmt1, Klhl8, Cers2, Anxa9, Arhgap12,
Cabcoco1, Lgals8, Nopchap1, Asxl2, Usp12, Pex39, Aatf, Med17, Ppp1r37, Slc25a15, Gns, Marchf8, Hes1, Rad9a, Per2, Rps20, Tsfm, Srcap, Yeats2, Mthfr, Clcn6, Txnip, Dgkh, Bcas2, Garin5a,
Emc10, Txndc5, Rnf40, Cfap119, Tspan13, Focad, Slc5a6, Sack1f, Atraid, Syce2, Eif5a2, Csde1, Dvl2, Micu1, Egln2, Jtb, Tmem19, Jade2, Tlk1, Zzz3, Hsph1, Vps37b, Dtd1, Arglu1, Mthfd1l,
Gas2, Fancf, Aldoa, Usf3, Sack1g, Sppl3, Hilpda, Edrf1, Dnajc16, Srfbp1, Tbc1d15, Rae1, Rabep1, Pou2f1, Bahcc1, Eef2, Ankrd28, Riok2, Lrrc32, Ywhaq, Slc2a6, Eps15l1, Tmem192, Slmap, Tmem185b,
Rnf44, Usp36, Zc3h8, Mbd3, Suz12, Polr2h, Pcbp1, Ilf3, Sde2, Zfp62, Tra2a, Ctnna3, Sirt1, Rexo2, Gnpat, Fsaf1, Slc35a5, Serpinb6a, Ripk1, Atg3, Ddx18, Cln3, Stt3b, Rnf7, Dhx33,
Fdxr, Nrbf2, Nufip1, Gpalpp1, Vps26c, Tanc2, Strbp, Agpat5, Tmem248, Glrx5, Brpf3, Arfgap3, Slc36a1, Relb, Ocel1, Washc2, Srek1, Shb, P4hb, Tomm20, Rmnd5a, Cep295, Galnt11, Clock, Trnp1,
Thap7, Ubald1, Thumpd2, Cdk4, Slc25a11, Rnf167, Prpf3, Emd, Ddx24, Mccc1, Lhfpl7, Xxylt1, Cuta, Stx4a, Scaf8, Bloc1s1, Rhobtb1, A930033H14Rik, Suco, Eif4e2, Enpp1, Fam50a, D8Ertd738e, Usp31, Ikzf1,
Srebf1, Parp1, Tnfaip3, Zbtb2, Crybg3, Akap9, Mars2, Tex264, Rabif, Mbd1, Dhrs11, Fhit, Septin11, Lcorl, Tmem86a, Qdpr, Tbc1d13, Osbpl2, Ckap5, Mcoln1, Tsr3, Gnptg, Ubn1, Natd1, Glyr1,
Abcc4, Klhl24, Naa40, Selplg, Me2, Cbl, Mrpl28, Jade1, Ccdc107, Tbl1xr1, Cyth1, Cpeb2, Dhps, Snx18, Ascl2, Rcbtb1, Atp6v0e, Slc38a2, Hs1bp3, Rchy1, Zdhhc6, Vti1a, Ripk3, Mettl8, Dcaf17,
Uvrag, Nup205, Eif6, Crtc1, Rmc1, Kmt2c, Hps5, Gtf2h1, Ten1, Acox1, G3bp1, Tgoln2, Tgoln1, Lasp1, Caprin2, Pds5a, Gpr176, Zfp944, Zfp758, Xrcc1, Usp4, Asap1, Cdk5r1, Ubap2l, Ltap1,
Abracl, Smim14, Ccdc6, Slc61a1, Ftl1, Ube2b, Klf10, Atxn3, Bax, Lrrc58, Plcxd2, C1d, U2af2, Ccnt1, Tdrd3, Golga5, Atp5mc3, Prrg4, Insm1, Mtss1, Aifm1, Mxd3, Magt1, C1qbp, Tmem181a,
Srd5a1, Nsun2, Hsdl1, Dnaaf1, Gtf2a1, Vps33a, Art5, Trmt6, Mcm8, Zfp943, Zfp942, Pet117, Kat14, Cdkl4, Mindy2, Mgrn1, Xpot, Zdhhc5, Psmd5, Rtn4, Nat10, Ccdc22, Hps3, Atp1a1, Srsf3,
Foxred2, Mafk, Cnnm2, Zfp644, Scap, Ctsz, Bhlhe40, Hapstr1, Rnf149, Ubtd1, Mms19, Zbtb21, Pus7, Atf1, Rabgap1, Atp7a, Ppia, Ggnbp2, Arfgef2, Ndufa6, Cyrib, Tmem147, Stard7, Slc25a40, Parp6,
Lpcat4, Dbf4, Adsl, Sord, Gga2, Dcakd, Ttc32, Clcn2, Gid4, Pnn, Ppp2r5e, Pole4, Max, Tulp4, Mrpl48, Ttc39b, Prr3, Gnl1, Il6ra, Nampt, Trmt10a, Mttp, Slc18a1, Atp6v1b2, Igf2r,
Vkorc1, Bsg, Snrnp200, Sez6l2, Dhrs13, Asphd1, 1810024B03Rik, Wdr4, Atf6b, Atxn2, Ralb, Dazap1, Irf2bp2, Washc5, Nsmce2, Gtpbp10, Ubxn11, Tom1, Nsf, Napa, Alkbh5, Zfp740, Csad, Ccnd2, Frmd6,
Mtmr3, AW549877, Mphosph10, Mcee, Ccno, Synrg, Pnkd, Vac14, Actr3, Tspyl1, Cisd2, Samd1, Sanbr, Nfatc3, Sdad1, Efcab14, Faf1, Fam8a1, Trappc10, Shisa8, Ubxn6, Prkcg, Elovl3, Tesmin, Slc26a11,
Sgsh, Phlpp1, Gpr150, Trp53inp1, Csnk1g3, Zfp41, Hdgfl2, Aff4, Tbpl1, Lcmt2, Mapda, Snd1, Mea1, Klhdc3, Smc6, Gen1, Med21, Coprs, Arhgap35, Zfp871, Ssb, Ube3d, Txnl4b, Hgh1, Dhx38,
Lat, Ppm1a, Cdkn1b, Srrt, Spata33, Dhodh, Chmp1a, Klf4, Nop53, Macrod1, Ccdc88c, Ubr5, Phf1, Dis3l2, Dip2b, Tcf4, Picalm, Ywhaz, Tada1, Lmbrd1, Iba57, Tbk1, Pbx4, Zfp507, Rufy1,
Trpm7, Tbc1d2, Itpr3, Cfap20, Alg1, Cpq, A130010J15Rik, Bcl2l11, Vma21, Tex10, Nipsnap3b, Mtrr, Fastkd3, A430005L14Rik, Pak1ip1, Thap4, Selenoi, Odc1, Eif1, Atg4b, Mrps16, Tent4a, Mmaa, Sgta, Nol7,
Dusp3, Dym, Osbpl1a, Parp2, Arvcf, Cep85, Rab20, Kyat1, Spop, Stx6, Rps29, Sfmbt1, Sec16a, Rpl26, Phc3, Pom121, Fbxo33, Dennd6a, Tmc8, Sertad2, Eml4, Pola2, Serbp1, Nr1d2, Siva1,
Kat6b, Prxl2a, Thap12, Eef2k, Rassf4, Abcc10, Snx2, Srr, Smg6, Lamtor4, Ints6, Pals2, Poli, Neurl2, Ctsa, Acsl1, Scamp5, Dazl, Lrrc8d, Acta2, Mrs2, Rnf146, Pdk3, Tsga10, Tmem50b,
Wapl, Ccdc38, Amdhd1, Rel, Taf10, En1, Tasor2, Ppat, Paics, Ehmt2, Nme4, Usp35, Kctd21, Dtnbp1, Amigo1, Zc3h6, Ddx55, Capza2, Cd164, Rbpj, Cutc, Cox15, Prpf39, Orai2, Cyba,
Unc13a, Rpp25, Mtch2, Esrra, Casp7, Npat, Atm, Camkk1, Rab21, Cdc42, Brox, Aida, Rfx5, Ppp2r5c, Coq8b, Tia1, Atp23, Dnase2a, Sec24b, Gpr19, Fntb, Tnrc6b, Atp10d, Add3, 6430548M08Rik,
Pfn2, Smpd3, Map2k4, Wrnip1, Pdxk, Zfp110, Trmu, Tbc1d5, Galc, Senp3, Fnbp4, Cyp4v3, Wdr70, Fcrl1, Nfkb2, Hsp90aa1, Dhdds, Atp13a3, Tbc1d17, Kdm4c, Akt1s1, Cep63, Anapc13, Rps3a1, Rnls,
Rps21, Pld6, Hnrnpf, Cdk7, Phb1, Lats2, Clk4, BC049762, Rfesd, B4gat1, Dhx9, Cd24a, Rragc, Taf6l, Zbed4, Gstt2, Fbl, Fam174c, Ppara, Kdm7a, Klhl21, Gfi1, Mettl13, Atf7, Sgtb,
Nln, Cdc42ep3, Mxi1, Gstm1, Epb41l2, Fam76b, Cep57, Supt16, Asb13, Clk3, Plcl2, D16Ertd472e, Atxn7l1, Zfp688, Prkcsh, Odad3, Mospd2, Fancb, Smc1a, Ribc1, Uqcc6, Trim24, Tes, Atoh7, Gatd3a,
Zswim9, Lig1, Eea1, Slc25a37, Fam32a, Urgcp, Slc49a4, Cdk13, Ube2v1, Spata32, Serinc1, E2f1, Dnttip1, Ado, Ptpa, Crat, Cetn3, Plpbp, Asph, Fbxl3, Pdk1, Anln, Matcap2, Lrrc47, Them6,
Otud4, Tnfrsf19, Pa2g4, Mapk8, Cacna1h, Bfar, Tmem126b, Aven, Rab5a, Mpv17, Trit1, Ric1, Rab24, Prelid1, Mia2, Mak16, Ggact, Scamp4, Adat3, Slc41a1, Ninj1, Insig2, Trappc5, Hnrnpm, Ranbp2,
Gpr180, Cnksr3, Usp34, Fam90a1b, Apoo, Wdcp, Sav1, Fbxl4, Smarca4, Lrba, Ccnyl1, Wbp4, Sbno1, Elf1, Mob1a, Tcaim, Noxo1, Gfer, Cfap298, Osbpl8, Il27ra, Eif2s1, Atp6v1d, Ybx1, Zfp706,
Plgrkt, Fbxo30, Sft2d2, St6galnac3, Lrrc8a, B3galnt2, Rpp38, Ptp4a3, Pabpc1, Fam171b, Ywhah, Dck, Cyp2u1, Asmt, Ranbp9, Sh3bp5, Sco2, Insig1, Psat1, Mylip, Scaf4, Ccs, Ccdc87, Trip4, Parp11
